Organism: Homo sapiens
Source: Harmonizome dataset GO Biological Process Annotations 2023
Set type: biological process
Association: gene-biological process associations from curated gene annotations
Measurement: association by literature curation

Genes (12):
- CHD8 (chromodomain helicase DNA binding protein 8)
- CLMP (CXADR like cell adhesion molecule)
- COBL (cordon-bleu WH2 repeat protein)
- FGFR2 (fibroblast growth factor receptor 2)
- FOXF1 (forkhead box F1)
- KIT (KIT proto-oncogene, receptor tyrosine kinase)
- MIXL1 (Mix paired-like homeobox)
- NIPBL (NIPBL cohesin loading factor)
- NKX2-6 (NK2 homeobox 6)
- PKD1 (polycystin 1, transient receptor potential channel interacting)
- PTF1A (pancreas associated transcription factor 1a)
- SRP54 (signal recognition particle 54)

Set: digestive system development
The process whose specific outcome is the progression of the digestive system over time, from its formation to the mature structure. The digestive system is the entire structure in which digestion takes place. Digestion is all of the physical, chemical, and biochemical processes carried out by multicellular organisms to break down ingested nutrients into components that may be easily absorbed and directed into metabolism. (Gene Ontology, GO_0055123)
Link: http://amigo.geneontology.org/amigo/term/GO_0055123
